Ebstein-Bezieau neurodevelopmental syndrome
Rattus norvegicus, Rat Genome Database disease ontology annotations

A autosomal dominant intellectual developmental disorder characterized by neurodevelopmental delay, intellectual disability, and varying congenital malformations, most commonly skeletal and cardiac, that has material basis in heterozygous mutation in the PSMC3 gene on chromosome 11p13.

Identifier: DOID:0070693
Parent terms: is a autosomal dominant intellectual developmental disorder
Evidence codes: ISO sequence orthology

Genes annotated directly (1):
- Psmc3 (proteasome 26S subunit, ATPase 3): ISO from ClinVar; ISO from OMIM
